# artery

Organism: Danio rerio
Source: ZFIN single-gene phenotypes, by affected structure or process
Aspect: zebrafish anatomy
Further genes annotated only to more specific terms: 326

Blood vessels that carry blood away from the heart.

Genes whose perturbation gives this phenotype (21):
- pdx1 (pancreatic and duodenal homeobox 1): (retina absent) pdx1<sa280/sa280>; y1Tg/+ ZDB-PUB-200229-10
- sox18 (SRY-box transcription factor 18): (blood vessel endothelium decreased amount) zf2188Tg + MO1-sox18 ZDB-PUB-170618-20
- ftr82 (finTRIM family, member 82): (decreased amount) WT + MO2-ftr82 ZDB-PUB-170119-3
- sox7 (SRY-box transcription factor 7): (blood vessel endothelium decreased amount) zf2188Tg + MO1-sox7 ZDB-PUB-170618-20
- myh11a (myosin, heavy chain 11a, smooth muscle): (decreased diameter) myh11a<p318/p318> ZDB-PUB-160220-3; (decreased diameter) myh11a<m498/+> ZDB-PUB-160220-3; (decreased diameter) myh11a<m498/m498> ZDB-PUB-160220-3
- plcg1 (phospholipase C, gamma 1): (aplastic) y1Tg + MO3-plcg1 ZDB-PUB-090319-10
- tnnt2a (troponin T type 2a (cardiac)): (decreased amount) WT + MO1-tnnt2a ZDB-PUB-240511-6
- rab5c (RAB5C, member RAS oncogene family): (decreased amount) s843Tg; s940Tg + MO1-rab5c ZDB-PUB-210514-9; (decreased distribution) s843Tg; s940Tg + MO1-rab5c ZDB-PUB-210514-9
- ncor2 (nuclear receptor corepressor 2): (increased size) y1Tg + MO1-ncor2 ZDB-PUB-140710-1
- pkd2 (polycystic kidney disease 2): (cilium decreased length) AB + MO3-pkd2 ZDB-PUB-190625-10
- mib1 (MIB E3 ubiquitin protein ligase 1): (endothelial cell morphology) mib1<unspecified> ZDB-PUB-070210-29
- dre-mir-731 (microRNA 731): (decreased distribution) WT + MO1-dre-mir-731 ZDB-PUB-181127-30
- hdac7a (histone deacetylase 7a): (decreased amount) TU + MO1-hdac7a ZDB-PUB-140101-31
- ap1g1 (adaptor related protein complex 1 subunit gamma 1): (malformed) sd2Tg; y1Tg + MO2-ap1g1 ZDB-PUB-170405-7
- hey2 (hes related family bHLH transcription factor with YRPW motif 2): (absent) WT + MO1-hey2 ZDB-PUB-100621-20
- ap1g2 (adaptor related protein complex 1 subunit gamma 2): (malformed) sd2Tg; y1Tg + MO1-ap1g2 ZDB-PUB-170405-7
- dre-mir-462 (microRNA 462): (decreased distribution) WT + MO1-dre-mir-462 ZDB-PUB-181127-30
- vps28 (VPS28 subunit of ESCRT-I): (spatial pattern) vps28<zf3789/zf3789>; s843Tg/s843Tg; sd2Tg/sd2Tg ZDB-PUB-220326-8
- ezh1 (enhancer of zeste 1 polycomb repressive complex 2 subunit): (decreased amount) AB + MO1-ezh1 ZDB-PUB-210622-27; (endothelial cell decreased amount) ezh1<b1394/+>; s843Tg/s843Tg ZDB-PUB-210622-27; (decreased amount) ezh1<b1394/b1394> ZDB-PUB-210622-27; 1 more
- acta2 (actin alpha 2, smooth muscle): (increased diameter) WT + MO1-acta2 ZDB-PUB-160220-3
- eng (endoglin): (endothelial cell decreased mass density) eng<mu130/mu130> ZDB-PUB-170523-5

Identifier: ZFA:0000005
Parent terms: is a blood vessel; part of blood vasculature
Child terms with annotated genes: caudal artery (16); dorsal aorta (241); carotid artery (6); efferent branchial artery (1); ventral aorta (8); filamental artery (1); hypobranchial artery (7); afferent branchial artery (1); caudal division of the internal carotid artery (3); lateral dorsal aorta (17); cranial division of the internal carotid artery (3); intersegmental artery (23); mesencephalic artery (1); basal communicating artery (10); posterior communicating artery (7); basilar artery (9); aortic arch (31); afferent filamental artery (1); efferent filamental artery (1); central artery (44); opercular artery (2); vertebral artery (3); supraintestinal artery (1); optic artery (2); hyaloid artery (1); prosencephalic artery (1); nasal ciliary artery (2); inner optic circle (9); anterior mesenteric artery (1); internal carotid artery (6); metencephalic artery (4); pectoral artery (1); coronary artery (2)
